Organism: Xenopus tropicalis
Source: Alliance of Genome Resources disease annotations
Evidence codes: IEA electronic annotation

Associated genes (1):
- trit1 (tRNA isopentenyltransferase 1): implicated via orthology, IEA based on MOD5 (Sce), TRIT1 (Hsa)

Disease: combined oxidative phosphorylation deficiency 35
A combined oxidative phosphorylation deficiency characterized by global developmental delay with intellectual disability, microcephaly, and early-onset seizures that has material basis in homozygous or compound heterozygous mutation in the TRIT1 gene on chromosome 1p34.2.
Identifier: DOID:0111464
Synonyms: COXPD35; TRIT1 DEFICIENCY; TRIT1-RELATED CONDITION
Parent terms: is a autosomal recessive disease; is a combined oxidative phosphorylation deficiency
